Compound: thiocolchicoside
Species: Homo sapiens
Database: DrugCentral

Targets (5):
- GABRA1 (gamma-aminobutyric acid type A receptor subunit alpha1): negative modulator; pIC50 6.699; ion channel
- GABRB2 (gamma-aminobutyric acid type A receptor subunit beta2): negative modulator; pIC50 6.699; ion channel
- GABRG2 (gamma-aminobutyric acid type A receptor subunit gamma2): negative modulator; pIC50 6.699; ion channel
- GABRB1 (gamma-aminobutyric acid type A receptor subunit beta1): negative modulator; pIC50 6.824; ion channel
- GABRA2 (gamma-aminobutyric acid type A receptor subunit alpha2): negative modulator; pIC50 6.886; ion channel
